H2AX (Homo sapiens): relations recorded in MSigDB transcription factor motif sets

H2AX has its expression controlled by FOXD3; FOXO1; HNF4A; HOXA4; PAX4; SRF.